Organism: Homo sapiens
Source: miEAA, GO Annotations indirect mature

microRNAs (6):
- hsa-let-7f-1-3p
- hsa-let-7g-3p
- hsa-let-7i-3p
- hsa-miR-335-5p
- hsa-miR-375-3p
- hsa-miR-99a-5p

microRNA set: cardiac myofibril (GO:0097512)
